Organism: Danio rerio
Source: Gene Ontology annotations
Aspect: biological process
Evidence codes: IBA biological aspect of ancestor; IEA electronic annotation

Genes annotated directly: involved in, IBA (10):
akt3b, bcar3, pik3r3b, stxbp4, grb10b, pik3r1, gsk3bb, pik3r3a, igf1rb, gsk3ba

Genes annotated directly: involved in, IEA (4):
- si:ch211-284e13.4 (si:ch211-284e13.4)
- irs2a
- c2cd5 (C2 calcium dependent domain containing 5)
- insra

Genes annotated directly: involved in, IEA; IBA (5):
- irs2b
- irs4b
- si:ch73-335l21.1 (si:ch73-335l21.1)
- irs4a
- irs1

Shown not to apply (1):
- grb7 (growth factor receptor bound protein 7): involved in, IBA

GO term: insulin receptor signaling pathway
The series of molecular signals generated as a consequence of the insulin receptor binding to insulin.
Identifier: GO:0008286
Synonyms: insulin receptor signalling pathway
Parent terms: is a cell surface receptor protein tyrosine kinase signaling pathway; part of cellular response to insulin stimulus
